ZNF410 (zinc finger protein 410)
Homo sapiens, ChEA3 tissue library, colon

Content: genes co-expressed with the factor in samples of this tissue

Co-expressed genes (300):
KCNJ4, RFPL3S, ENDOU, FBXW10B, CTD-2666L21.1, ZRANB1, BEND3P3, LRRC37A15P, ZBTB11, TXNL4B, SLC25A52, TPTE2, IFNWP2, RP11-723O4.3, NUTM2E, ZBTB46, RPSAP61, ZNF322, MED6, ZNF878, COQ10A, PRX, CFAP161, RP11-355O1.7, SPATA31H1,
FBXO33, HSF2, TCAF2P1, KLHL15, RP11-342M1.6, ULBP3, CBR3, PPP4R2, KRTDAP, XXBAC-BPG32J3.20, ZNF143, DBR1, OR5BA1P, GTF2B, MSH4, RP11-98J23.2, BAZ1A, OVOL1, SNX16, GUCY2D, TWF1P1, AMD1, RLF, TBC1D26, TNFRSF10D,
IFITM10, ZNF184, CTD-3138B18.4, PPP2R2D, TMEM81, TCP10L, PCDHAC1, RP11-1035H13.3, OOSP1, SIRT1, SKP1P1, PALS2, RRN3, PITHD1, MEX3C, RP11-728K20.1, GS1-259H13.13, ZNF92, NUTM2F, ATP6V1E1P1, LRRC8B, CD55, RP11-727F15.14, IDI2, HNRNPCP1,
CTNNA1P1, DNAJA1, SUPV3L1, AL450992.6, LRRC37A11P, HIPK4, AC093616.4, HSPA4, RP11-849F2.7, CCSAP, TMEM38A, GPR137B, THAP9, YWHAQP7, SMG1P2, FNDC7, RP11-632K20.2, RP11-174O3.1, ASB10, ALLC, TIGD3, CFAP53, TUBB8P7, DUXAP8, RANBP6,
RPL32P29, MAP1LC3B2, ZNF174, CYP2U1, SLC6A3, RP11-307N16.6, CCDC150P1, RBBP5, IFNWP19, KRT18P4, RP11-959F10.6, EEF1A1P4, IL17B, PCDHA8, CDKL4, PSD2, FAM91A3P, SPATA22, WDR47, IFNA12P, RPS27P29, RP11-113K21.3, RHOT1P3, IQCC, PKD1L3,
RP11-959F10.5, CCNB1IP1P1, ZNF485, AC107982.4, NBEAP3, CFAP45, GARIN5B, SLC6A13, EIF4BP7, CDC14B, SLC25A20P1, ADAM5, AKAP17BP, RP11-2C24.5, RP5-1021I20.4, RNF32, CTB-164L20.1, HSP90AA6P, H3C6, C20orf173, DLX2, CATSPERD, RP11-125O5.2, DCDC2C, RPL37A,
NUP210L, TEKT3, AC024937.2, AC073063.10, RCL1, DIPK2A, ZNF34, PLLP, RPSAP52, EVPLL, HSPD1P10, RP11-96C23.11, LDHAL6B, YY1, EEF1A1P9, DDN, IL31, SPINK8, ZSCAN21, RSPH10B, CCDC62, ZSCAN12P1, MFAP3L, MAP2K1, ELOA,
VHLL, GPR156, RP11-102M11.1, FNIP1, DNAI2, IFNA2, ADPRHL1, RNF148, NAB1, ATP5F1EP2, ADCY10P1, JAKMIP3, IMPA1P1, LA16C-60H5.7, ZNF839, FAM53A, FAM47B, KCNB2, ZNF670, SPMAP1, SLC39A12, RP3-477O4.5, IRX2, FABP12, AC016831.6,
ATP6V1A, SLC22A10, DPY19L1P2, DRICH1, MATCAP2, WDR49, SLC7A5P1, CTRB2, EEF1DP8, OBI1, GARIN1A, GPR61, FBXL13, PTENP1, MED27, CTD-2184D3.1, FAM182B, RPL26, TAF4B, CSNK2A3, EEF1GP1, ZNF77, RP11-863K10.4, UBE2SP2, SLCO1B7,
GAGE10, RP11-1415C14.4, AF011889.5, RYR1, ANKRD26P1, ACTG1P10, RP11-178C3.1, IL17F, OR2C1, CHRM1, AP000438.4, PCDHA1, MOB1A, PDPK2P, RPS18, OR4D2, RPSAP53, SPACDR, RAET1L, SMG1P7, TTC41P, RP11-723O4.6, DCT, KATNA1, NUP133,
RBM27, CSNK1A1, RP11-361M10.3, SREK1IP1, GOLGA7B, ZNF833P, DCP1A, GOLGA6A, FAM91A1, GNAT1, RP11-496I2.5, RTN4R, RPS10, LATS2, TNXA, AC090286.2, RSL1D1, SNIP1, UBTFL6, SEPTIN7P1, SAR1A, DCDC2B, TUBA3GP, NOCT, ZNF263,
RP1-130H16.18, KRT8P12, LMLN, FUT5, DNA2, SKOR1, PSMC6, KRT18P17, SNHG28, NUDT3, PGAM2, ALOXE3, RPS7, AL590763.5, AP000568.2, CCDC121, ABCB7, PCDHA13, TSPAN33, CTSLP1, HOMER1, DDX3X, ABL2, ZNF597, AC000095.12
